matter
Homo sapiens, Harmonizome dataset GeneRIF Biological Term Annotations

Set type: biological term
Association: gene-biological term associations from literature-supported statements describing functions of genes
Measurement: association by literature curation

Genes (186):
ABCA1, ACE, ADAM12, ADAM17, ADRB2, AGT, AGTR1, AHSG, AP4E1, APEX1, APOBEC3G, APOE, APP, ARG2, ARVCF, ASPNAT, ATXN7, BAK1, BCHE, BCL2, BCL2L1, BDNF, C5, CACNA1C, CASP1,
CAT, CAV1, CCL2, CCL20, CD163, CDKN1A, CDKN1B, CETP, CHRNA4, CHRNA5, CKB, CLU, CNDP1, CNNM2, CNP, CNR1, COL4A1, COMT, CR1, CRP, CSPG4, CST3, CXCL8, CYP19A1, CYP27B1,
DAOA, DCDC2, DCX, DEAF1, DISC1, DLGAP2, DNAAF4, DRD2, DRD3, DRD4, DTNBP1, EIF2B2, EIF2B4, EIF2B5, ERBB4, ESR1, F2R, F2RL1, FA2H, FLNA, FMR1, FOXP2, GBA1, GBE1, GCG,
GFAP, GJC3, GNA11, GNAQ, GRID1, GRIN2B, GRN, GSK3B, GSTM1, GSTP1, GSTT1, HFE, HLA-E, HSPA5, HTR1A, ICAM1, IGF1R, IL1B, IL2, IL6, KIAA0319, KLC1, L1CAM, LAMA1, LRRK2,
MAG, MAOA, MAP1LC3A, MAPK1, MAPK3, MAPT, MBP, MIR137, MKI67, MMP2, MOBP, MOG, MTHFR, MUC5AC, NEFL, NFIA, NOS2, NOS3, NOTCH3, NPPB, NPY, NR1D1, NRG1, NRGN, NTRK1,
NTRK2, NTRK3, OLIG2, P2RY12, PCM1, PHB1, PINK1, PLAT, PLP1, PLXNB3, PON1, PPARGC1A, PRDX5, PRKN, PRNP, PROS1, PSEN1, PTAFR, PTGS2, PYY, RAB6A, RELN, RGS4, RTN4R, S1PR1,
SAMHD1, SCGB1A1, SCN1A, SERPINA1, SGCE, SHH, SIRT3, SIRT5, SLC1A2, SLC6A15, SLC6A4, SOD1, SOD2, SOX17, SPG11, SPTAN1, STS, SUMF1, SYNM, TARDBP, TBCE, TF, TGFB1, TLR3, TM4SF20,
TMEM132D, TNF, TP53, TPH2, TRPM2, TRPV1, TTR, VDR, VEGFA, WWC1, ZNF804A
